Organism: Saccharomyces cerevisiae S288C
Source: Gene Ontology annotations
Aspect: cellular component
Evidence codes: IDA direct assay; IPI physical interaction

Genes annotated directly (3):
- ASI1 (putative ubiquitin-protein ligase ASI1): part of, IDA PMID:25236469; IPI PMID:25236469
- ASI3 (putative ubiquitin-protein ligase ASI3): part of, IDA PMID:25236469; IPI PMID:25236469
- ASI2 (Asi2p): part of, IDA PMID:25236469; IPI PMID:25236469

GO term: Asi complex
A nuclear ubiquitin ligase multiprotein complex located in the inner nuclear membrane (INM) that recognizes and ubiquitinates misfolded INM proteins and also some proteins involved in sterol biosynthesis, during ER-associated protein degradation (ERAD). In S. cerevisiae, this complex contains the ubiquitin ligases Asi1p and Asi3p.
Identifier: GO:0097658
Parent terms: is a nuclear ubiquitin ligase complex; is a membrane protein complex; part of nuclear inner membrane
